# positive regulation of protein ubiquitination

Organism: Canis lupus familiaris
Source: Gene Ontology annotations
Aspect: biological process
Evidence codes: IBA biological aspect of ancestor; IEA electronic annotation; ISS sequence or structural similarity

Any process that activates or increases the frequency, rate or extent of the addition of ubiquitin groups to a protein.

Genes annotated directly (2):
- COMMD1 (copper metabolism domain containing 1): involved in, IEA; ISS; IBA
- FANCI (FA complementation group I): involved in, IBA

Genes annotated directly: involved in, IEA (30):
ANGPT1, AXIN1, BCL10, CAV1, CDK5RAP3, CRY1, FAM107A, FBXO4, FBXW7, GSK3A, GSK3B, HDAC3, HSPA5, HUWE1, LRRK2, MYCBP2, PAXIP1, PRICKLE1, PSMD10, SENP2, SPHK1, SPRTN, STUB1, TBC1D7, TRIB3,
UBB, UBE2D1, UBE3A, WFS1, XIAP

Genes annotated directly: involved in, IBA; IEA (8):
BIRC2, BIRC3, BIRC7, FBXO33, INAVA, NDFIP1, NDFIP2, PHF23

Further genes annotated to more specific terms (13):
- FANCM (FA complementation group M)
- GABARAP (GABA type A receptor-associated protein)
- KCTD10 (potassium channel tetramerization domain containing 10)
- LOC119868036 (ubiquitin-conjugating enzyme E2 variant 2)
- LOC119877539 (ubiquitin-conjugating enzyme E2 N)
- MARCHF7 (membrane associated ring-CH-type finger 7)
- MTA1 (metastasis associated 1)
- NOD2 (nucleotide binding oligomerization domain containing 2)
- PEF1 (penta-EF-hand domain containing 1)
- PRKN (parkin RBR E3 ubiquitin protein ligase)
- PTPN22 (protein tyrosine phosphatase non-receptor type 22)
- SPSB4 (splA/ryanodine receptor domain and SOCS box containing 4)
- UBE2V1 (ubiquitin conjugating enzyme E2 V1)

Identifier: GO:0031398
Synonyms: up regulation of protein ubiquitination; up-regulation of protein ubiquitination; upregulation of protein ubiquitination
Parent terms: is a regulation of protein ubiquitination; is a positive regulation of protein modification by small protein conjugation or removal
Regulates: positively regulates protein ubiquitination
Child terms with annotated genes: positive regulation of protein autoubiquitination (2); positive regulation of protein monoubiquitination (4); positive regulation of protein polyubiquitination (11)
